Phenotype: abnormal spleen B cell follicle shape
Species: Mus musculus
Database: Mouse Genome Informatics, Mammalian Phenotype annotations of single-gene genotypes
Description: any anomaly in the characteristic surface outline or contour of the B cell follicles in the spleen
Identifier: MP:0014351
Synonyms: abnormal spleen B lymphocyte follicle shape; abnormal splenic B cell follicle shape
Parent terms: is a abnormal spleen B cell follicle morphology

Genes whose perturbation gives this phenotype (1):
- Adgrg3 (adhesion G protein-coupled receptor G3): Adgrg3<tm1Zgwg>/Adgrg3<tm1Zgwg> PMID:24113187
